regulation of cholesterol transport (GO:0032374)
Drosophila melanogaster, FlyEnrichr library GO Biological Process GeneRIF Predicted zscore

Set type: genes predicted for the term from their co-expression with genes already linked to it

Genes (98):
18w AdamTS-A anchor Antp AP-1gamma Ask1 Atg1 bowl btl Cad99C CBP CG3632 crb Cyp6g2 Dad dally DCP2 dia Dll drl drpr ds Dys EcR ed
Egfr en ewg eyg Fak Fas3 fj ft fz fz2 Gclc gcm Gli grh grn GstE14 hid Inx2 Inx3 jing jvl klar knk Lrt magu
mew mid mirr mth N Ncc69 nkd noc Npc1a Nrg nub numb ogre ouib par-1 Pcf11 pcs peb phtm Pkn PlexB Psi Ptp4E pyr robo2
rols S salm shg sog spok ss ssp2 Start1 T48 TBPH tkv Tnks Tollo trn ttk uif vvl wdp wg wit wnd wts
